ZNF770 (zinc finger protein 770)
Homo sapiens, ChEA3, GTEx co-expression library

Content: the 300 genes whose expression follows the factor's most closely across GTEx samples

Co-expressed genes (300):
AP4E1 CSNK2A1 IPPK PALB2 RAD23B FBXO28 SERBP1 POLR3B TSR1 MAPK6 NAA15 CSNK1A1 KRR1 VTA1 ABRAXAS2 GTF3C4 WDR43 UTP15 LEO1 ZW10 RAB10 AFG2B ZDHHC5 FHIP1A CDK7
L2HGDH SPTY2D1 GPR157 AMMECR1 YTHDF2 EIF3A NPEPPS WDR3 COA7 PIGN MED1 NOP14 ZNF416 NAA50 EEA1 CEP20 STX17 WAPL METTL2A CLPX DENND2C RFX7 DENR FRRS1 KICS2
UBQLN1 PUS7 NOL11 G3BP1 MTPN ACBD3 FAABTP NUDT19 DDX6 PPP2R2A GALNT1 APOOL WDR12 HECTD1 FASTKD2 ZNF749 DHX29 OXSR1 ARL8B ZBTB33 NOP9 ABCE1 YME1L1 SHQ1 BRCC3
CLINT1 CRYBG1 SRFBP1 ZBTB6 SF3B3 ALKBH8 TRIAP1 WDR4 MARS2 BMS1 MPHOSPH10 ANAPC1 NCK1 ZNF805 TAF1B NIFK MRPS10 KNOP1 TGS1 CPSF2 TRMT10C RNF6 CRKL PRMT5 UCHL3
SRP68 PSMD11 ARF6 POMK PA2G4 NUFIP1 GUF1 POLR1G RPP40 DKC1 YARS2 EIF2S1 UBE3C SLC7A1 WDR36 ZNF543 CLCA2 ZBTB43 TIMM8A ZNF430 RIOX2 MSH3 KLHL28 EPRS1 MOSPD1
NAA25 IL36R ASCC3 EIF4G1 NAA20 MED6 RRM1 TWNK INCENP BMAL2 NOM1 ZNF426 TP63 TRIM16 DUSP11 GRHL1 SCEL TNPO3 MIOS RAET1E NIP7 QSER1 EXOC8 PYROXD1 COX10-DT
BYSL SLC61A1 DDI2 GRHL3 EXOC4 GPR87 ARL5A KTN1-AS1 DR1 RAB38 SPTLC1 MTX3 CCT6A DCUN1D5 LRRC8E PARG DHX33 SIKE1 MED13 ANKRD17 MID2 TMPRSS11F ZBED4 PPP2R5E FBXO22
PTCD2 DLEU1 PDS5A RIOK3 PLIN3 NOP16 MREG SACK1B RRP15 CENPP RINT1 GTF2H3 PRMT3 ZNF750 MGME1 ZBTB24 PEX13 POLR1B CAST BICD2 EVPL PGLYRP3 ZNF134 PRICKLE3 NIPAL1
ETF1 CLIP1 PLAA AIRIM PROKR1 UTP25 SMG1 NOC2L UEVLD NUDT15 SMG8 ZNF654 TMEM117 UBE4A NOL10 SPRTN C6orf132 POLE3 IDE DSG3 MRPS30 SGPP2 LYPD3 PPL PDE12
NUP153 GNL3L MTMR1 UBE3A ZNF623 RAMAC TIPRL PRKDC RSL1D1 ERCC6 SYNCRIP PSME3 TMTC3 TRMT61B CRYBG2 HMGXB4 SMG1P6 ALG11 GAR1 RPAP3 CDCA4 TPRG1 RNASEH1 FAM135A OGFOD1
SRP72 MAB21L3 C5orf22 RNF111 NUP37 RPL7L1 SMAP1 CDC23 GRWD1 RNF225 ADK FIGNL1 RAD50 ARK2N BTF3L4 UQCC4 DNTTIP2 LYPLA1 GSDMC PSMD7 NOC3L POLR1A ZBTB11 CDCP1 CEBPZ
EIF5A RAET1E-AS1 STRN DHX32 VPS4B WDR26 DSG1-AS1 GAPVD1 PMS2 METTL8 NSUN2 PARS2 ZNF16 CERS3 TACSTD2 CAPNS2 NDC1 RPUSD2 SULT2B1 SEH1L SELENOI ZCCHC4 TMEM69 RLIG1 LAD1
